GO term: chemokine-mediated signaling pathway
Species: Xenopus laevis
Database: Gene Ontology annotations
Description: The series of molecular signals initiated by a chemokine binding to its receptor on the surface of a target cell, and ending with the regulation of a downstream cellular process, e.g. transcription.
Identifier: GO:0070098
Synonyms: chemokine-mediated signalling pathway
Parent terms: is a G protein-coupled receptor signaling pathway; is a cytokine-mediated signaling pathway; part of cellular response to chemokine
Child terms with annotated genes: chemokine (C-X-C motif) ligand 12 signaling pathway (1); C-X-C chemokine receptor CXCR4 signaling pathway (1)
Aspect: biological process
Evidence codes: IEA electronic annotation; ISS sequence or structural similarity

Genes annotated directly (3):
- foxc1.L (forkhead box C1 L homeolog): acts upstream of or within, ISS
- gpr35.L (G protein-coupled receptor 35 L homeolog): acts upstream of or within, IEA
- gpr35.S (G protein-coupled receptor 35 S homeolog): acts upstream of or within, IEA

Further genes annotated to more specific terms (1):
cxcl12.L
